Organism: Homo sapiens
Source: Enrichr library GO Biological Process 2026
Set type: genes annotated to a Gene Ontology biological process
Resource: http://www.geneontology.org/

Genes (18):
- TGFBR1 (transforming growth factor beta receptor 1)
- CYP7A1 (cytochrome P450 family 7 subfamily A member 1)
- MLC1 (modulator of VRAC current 1)
- SMAD2 (SMAD family member 2)
- PTCH1 (patched 1)
- TGFB1 (transforming growth factor beta 1)
- CCL3 (C-C motif chemokine ligand 3)
- OSBPL7 (oxysterol binding protein like 7)
- CCR5 (C-C motif chemokine receptor 5)
- GPR155 (G protein-coupled receptor 155)
- CES1 (carboxylesterase 1)
- ABCA2 (ATP binding cassette subfamily A member 2)
- SMO (smoothened, frizzled class receptor)
- PMVK (phosphomevalonate kinase)
- NFE2L1 (NFE2 like bZIP transcription factor 1)
- TGFBR2 (transforming growth factor beta receptor 2)
- GPLD1 (glycosylphosphatidylinositol specific phospholipase D1)
- LRP6 (LDL receptor related protein 6)

Gene set: Response to Cholesterol (GO:0070723)
